Organism: Homo sapiens
Source: Harmonizome dataset GeneRIF Biological Term Annotations
Set type: biological term
Association: gene-biological term associations from literature-supported statements describing functions of genes
Measurement: association by literature curation

Genes (104):
ABCG2 ACTA1 AKT1 ANO7 APOE AR ARF6 ASAP3 ASS1 ATAT1 ATF4 ATXN3 BRAF CHRNA7 COL9A2 CREBBP CRTC1 CRYBA1 CTPS1 CXCL8 CYP11B1 CYP27A1 DEFA1 DVL3 EPAS1
ERCC2 F13A1 F5 FGF23 GBGT1 GFPT1 GLRA1 GLS GLS2 GLUD1 GLUL GRIN1 HADH HBA2 HBG2 HEMK1 HIF1A HLA-B HLA-DQA1 HSP90AA1 HSPA7 HTT IDH1 IL6 IMPDH2
KRAS KYAT1 LGSN MBP MIR23A MIR23B MMUT MPHOSPH8 MTOR MYC NCOA3 NEU2 NF1 NFKB1 NME1 NR1H4 OGT PAX6 POLB PRKCZ PTPRN PUS1 RAB11A RELA RNASE1
RXRG S100B S1PR4 SCN10A SCN9A SDHB SERPINF2 SIRT4 SLC1A3 SLC1A5 SLC3A2 SLC44A2 SLC6A1 SLC6A15 SLC6A17 SLC7A11 SLCO1B1 SOD1 SRD5A2 STK11 TGM2 TLR2 TNF TP53 TP73
UCP2 VEGFA VHL WNT3A

Gene set: glutamine
